microRNA set: centrosome duplication
Species: Homo sapiens
Database: miEAA, miRPathDB GO Biological process mature

microRNAs (2):
hsa-miR-223-3p hsa-miR-192-5p
